Disease: pulmonary eosinophilia
Species: Mus musculus
Database: Rat Genome Database disease ontology annotations
Description: A hypereosinophilic syndrome characterized by the accumulation of eosinophils in the lungs.
Identifier: DOID:9498
Synonyms: eosinophilic pneumonia; pulmonary eosinophilias; simple pulmonary eosinophilia; tropical eosinophilic pneumonia
Parent terms: is a lung disease; is a hypereosinophilic syndrome
Child terms with annotated genes: Carrington Syndrome (3)
Evidence codes: IEP expression pattern; IGI genetic interaction; IMP mutant phenotype; ISO sequence orthology

Genes annotated directly (20):
- Itgb2 (integrin beta 2): IEP PMID:7743671
- C3 (complement component 3): IMP PMID:23549917
- Ccl1 (C-C motif chemokine ligand 1): IMP PMID:12707363
- Ccl17 (C-C motif chemokine ligand 17): ISO PMID:11956056
- Tbxa2r (thromboxane A2 receptor): treatment, IMP PMID:22802632
- Il13 (interleukin 13): IMP PMID:12574374
- Ptgdr2 (prostaglandin D2 receptor 2): ISO PMID:15590767
- Ighe (Immunoglobulin heavy constant epsilon): ISO PMID:29404099
- Epas1 (endothelial PAS domain protein 1): IMP PMID:24218148
- Nos3 (nitric oxide synthase 3, endothelial cell): IMP PMID:16714207
- Il5 (interleukin 5): IMP PMID:18519743; IMP PMID:9712797; ISO PMID:12765419; 1 more | treatment, IMP PMID:10471622
- Ccr3 (C-C motif chemokine receptor 3): IMP PMID:20732990
- Nos2 (nitric oxide synthase 2, inducible): IMP PMID:18829681
- Cd44 (CD44 antigen): IMP PMID:12750406
- Myd88 (myeloid differentiation primary response gene 88): ISO from CTD PMID:29067999
- Adam8 (a disintegrin and metallopeptidase domain 8): ISO PMID:19625177
- Scgb1a1 (secretoglobin, family 1A, member 1): ISO PMID:15467329
- Il1rn (interleukin 1 receptor antagonist): ISO PMID:24706315
- Ccl11 (C-C motif chemokine ligand 11): IGI PMID:12750406
- Il10 (interleukin 10): ISO PMID:20796249

Further genes annotated to more specific terms (3):
- Ccl2 (C-C motif chemokine ligand 2)
- Cxcl10 (C-X-C motif chemokine ligand 10)
- Cxcl9 (C-X-C motif chemokine ligand 9)
